SMU1 (Homo sapiens): relations recorded in MSigDB transcription factor motif sets

SMU1 has its expression controlled by ELK1; GABPA; GABPB2.